L-glutamate N-acetyltransferase activity, acting on acetyl-CoA as donor
Pseudomonas aeruginosa PAO1, Gene Ontology annotations

Catalysis of the reaction: L-glutamate + acetyl-CoA = N-acetyl-L-glutamate + CoA + H+.

Identifier: GO:0004042
Synonyms: acetyl-CoA:L-glutamate N-acetyltransferase activity
Parent terms: is a L-amino-acid N-acetyltransferase activity
Aspect: molecular function
Evidence codes: IBA biological aspect of ancestor; IEA electronic annotation

Genes annotated directly (2):
- argA (N-acetylglutamate synthase): enables, IEA
- argJ (bifunctional ornithine acetyltransferase/N-acetylglutamate synthase): enables, IBA; IEA
